# Fibrosis

Organism: Mus musculus
Source: Rat Genome Database disease ontology annotations
Further genes annotated only to more specific terms: 1486
Evidence codes: EXP inferred from experiment; IDA direct assay; IMP mutant phenotype; ISO sequence orthology

Any pathological condition where fibrous connective tissue invades any organ, usually as a consequence of inflammation or other injury.

Genes annotated directly (102):
- Cd40lg (CD40 ligand): treatment, IMP PMID:17823201
- Pdgfb (platelet derived growth factor subunit B): IMP PMID:17195235; ISO PMID:11780721; ISO from CTD PMID:22004089; 1 more
- Hmox1 (heme oxygenase 1): ISO from CTD PMID:18784349
- Tph1 (tryptophan hydroxylase 1): IMP PMID:21518801
- Sirt6 (sirtuin 6): ISO from CTD PMID:35798905
- Cyp11b2 (cytochrome P450, family 11, subfamily b, polypeptide 2): ISO PMID:16938653
- Mir21a (microRNA 21a): ISO from CTD PMID:23469132
- Thbs1 (thrombospondin 1): ISO from CTD PMID:16005714
- Col3a1 (collagen, type III, alpha 1): ISO from CTD PMID:20388698
- Agtr2 (angiotensin II receptor, type 2): IMP PMID:18327089; ISO PMID:22184331
- Ptgs2 (prostaglandin-endoperoxide synthase 2): ISO from CTD PMID:11872629; ISO PMID:18462380
- Dcn (decorin): ISO from CTD PMID:16005714; ISO PMID:16005714
- Apoe (apolipoprotein E): ISO from CTD PMID:32081687
- Col1a2 (collagen, type I, alpha 2): ISO from CTD PMID:20388698
- Sod2 (superoxide dismutase 2, mitochondrial): ISO from CTD PMID:19293248
- Adra2c (adrenergic receptor, alpha 2c): ISO from CTD PMID:20083574
- Dkk3 (dickkopf WNT signaling pathway inhibitor 3): ISO from CTD PMID:40262053
- a (nonagouti): EXP from CTD PMID:37769864
- Gata1 (GATA binding protein 1): IMP PMID:15665119
- Gpx4 (glutathione peroxidase 4): ISO from CTD PMID:26042203
- Pparg (peroxisome proliferator activated receptor gamma): IMP PMID:18511847; ISO PMID:18360056
- Adcy5 (adenylate cyclase 5): ISO from CTD PMID:25193472
- Map2k7 (mitogen-activated protein kinase kinase 7): ISO from CTD PMID:21284947
- Ager (advanced glycosylation end product-specific receptor): ISO PMID:12874465
- Lepr (leptin receptor): ISO from CTD PMID:20567778
- Sod3 (superoxide dismutase 3, extracellular): IDA PMID:11880297
- Akt1 (Akt serine/threonine kinase 1): ISO from CTD PMID:24448315
- Alb (albumin): ISO from CTD PMID:24309158
- Phox2a (paired-like homeobox 2a): ISO PMID:11600883
- Tac1 (tachykinin 1): ISO from CTD PMID:28647476
- Cdkn1b (cyclin dependent kinase inhibitor 1B): ISO PMID:16137007
- Lum (lumican): ISO PMID:12645630; ISO PMID:1385211
- Adra2a (adrenergic receptor, alpha 2a): ISO from CTD PMID:20083574
- Il4 (interleukin 4): IMP PMID:10486156; ISO from CTD PMID:24286936
- Klk1 (kallikrein 1): ISO from CTD PMID:18227104
- Ren1 (renin 1 structural): ISO from CTD PMID:12414515
- Hdac4 (histone deacetylase 4): ISO PMID:24636283
- Socs3 (suppressor of cytokine signaling 3): ISO PMID:16012948
- Bdkrb1 (bradykinin receptor, beta 1): ISO PMID:15253105
- Cebpb (CCAAT/enhancer binding protein beta): ISO from CTD PMID:29266779
- Pdgfd (platelet-derived growth factor, D polypeptide): ISO from CTD PMID:25280005
- Mir155 (microRNA 155): IMP PMID:28947593
- S1pr2 (sphingosine-1-phosphate receptor 2): ISO from CTD PMID:37169277
- Agtr1a (angiotensin II receptor, type 1a): EXP from CTD PMID:9596920; ISO PMID:21367774
- Atm (ataxia telangiectasia mutated): ISO from CTD PMID:24358288
- Mir133a-1 (microRNA 133a-1): ISO from CTD PMID:19893015
- Slc27a2 (solute carrier family 27 (fatty acid transporter), member 2): ISO from CTD PMID:28871336
- Ccl11 (C-C motif chemokine ligand 11): ISO PMID:20832583
- Bach1 (BTB and CNC homology 1, basic leucine zipper transcription factor 1): ISO from CTD PMID:38573338
- Phb1 (prohibitin 1): ISO PMID:17043753
- Ccnd2 (cyclin D2): ISO from CTD PMID:16306446
- Cdh1 (cadherin 1): ISO from CTD PMID:31697999
- Calr (calreticulin): disease progression, ISO PMID:18563736
- Apln (apelin): ISO from CTD PMID:30634441
- Col1a1 (collagen, type I, alpha 1): ISO from CTD PMID:20388698
- Tnf (tumor necrosis factor): ISO from CTD PMID:18034274
- Il1rn (interleukin 1 receptor antagonist): ISO from CTD PMID:7637259
- Il13 (interleukin 13): treatment, ISO PMID:12947342
- Adrb2 (adrenergic receptor, beta 2): ISO from CTD PMID:25193472
- Sphk1 (sphingosine kinase 1): ISO from CTD PMID:19657322
- Parp1 (poly (ADP-ribose) polymerase family, member 1): IMP PMID:21613422
- Mirlet7f-2 (microRNA let7f-2): EXP from CTD PMID:31570982
- Pik3cg (phosphatidylinositol-4,5-bisphosphate 3-kinase catalytic subunit gamma): ISO from CTD PMID:12963636; ISO PMID:21866628
- Notch2 (notch 2): ISO from CTD PMID:32715474
- Tgfb1 (transforming growth factor, beta 1): ISO from CTD PMID:10469268; ISO PMID:2054795; ISO PMID:26923362; 1 more
- Mmp9 (matrix metallopeptidase 9): ISO PMID:20108118
- Agt (angiotensinogen): ISO from CTD PMID:12414515; ISO PMID:21367774
- Phkg2 (phosphorylase kinase, gamma 2 (testis)): ISO PMID:9384616
- Bmp10 (bone morphogenetic protein 10): ISO from CTD PMID:31712309
- Icam1 (intercellular adhesion molecule 1): ISO PMID:22844569
- Adam10 (a disintegrin and metallopeptidase domain 10): ISO from CTD PMID:32715474
- Ca9 (carbonic anhydrase 9): ISO PMID:18483361
- Col18a1 (collagen, type XVIII, alpha 1): ISO PMID:11592600
- Lgals3 (lectin, galactose binding, soluble 3): ISO from CTD PMID:27870162
- Il1b (interleukin 1 beta): ISO from CTD PMID:25388157
- Atp6ap2 (ATPase, H+ transporting, lysosomal accessory protein 2): ISO from CTD PMID:21795644
- Csf3 (colony stimulating factor 3 (granulocyte)): ISO from CTD PMID:18785976
- Angpt1 (angiopoietin 1): ISO from CTD PMID:18480750
- Ctnnb1 (catenin beta 1): ISO from CTD PMID:29394407
- Klf5 (Kruppel-like transcription factor 5): severity, IMP PMID:15098654
- Sirt1 (sirtuin 1): ISO from CTD PMID:20651248
- Tlr4 (toll-like receptor 4): ISO from CTD PMID:27585667
- Stat3 (signal transducer and activator of transcription 3): ISO from CTD PMID:24448315
- Cyp19a1 (cytochrome P450, family 19, subfamily a, polypeptide 1): ISO from CTD PMID:22028442
- Mir217 (microRNA 217): ISO from CTD PMID:26891083
- Lipa (lipase A, lysosomal acid type): ISO from CTD PMID:35679793
- Mir30e (microRNA 30e): ISO from CTD PMID:31697999
- Sfrp1 (secreted frizzled-related protein 1): ISO from CTD PMID:30377735
- Stat6 (signal transducer and activator of transcription 6): IMP PMID:10486156
- Rhoa (ras homolog family member A): ISO PMID:17184496
- Mmp2 (matrix metallopeptidase 2): ISO PMID:20108118
- Vim (vimentin): ISO from CTD PMID:28450285
- Acta2 (actin alpha 2, smooth muscle, aorta): ISO from CTD PMID:31697999
- Fech (ferrochelatase): ISO from CTD PMID:10464147
- Chrna1 (cholinergic receptor nicotinic alpha 1 subunit): ISO from CTD PMID:19690163
- Trpc6 (transient receptor potential cation channel, subfamily C, member 6): ISO from CTD PMID:39226116
- Mir30d (microRNA 30d): ISO from CTD PMID:31697999
- Ccn2 (cellular communication network factor 2): ISO PMID:18790236
- Npr1 (natriuretic peptide receptor 1): ISO from CTD PMID:20881240
- Thg1l (tRNA-histidine guanylyltransferase 1-like (S. cerevisiae)): ISO from CTD PMID:21784897
- Spp1 (secreted phosphoprotein 1): IDA PMID:15123578
- Hdac3 (histone deacetylase 3): ISO PMID:24636283

Identifier: DOID:9000784
Synonyms: fibroses
Parent terms: is a Pathologic Processes
Child terms with annotated genes: renal fibrosis (177); congenital fibrosis of the extraocular muscles (13); pulmonary fibrosis (267); liver cirrhosis (1200); Peritoneal Fibrosis (18); Cardiac Fibrosis (63); Cicatrix (58); Dermal Fibrosis (3); Retroperitoneal Fibrosis (1); Cholangiofibrosis (5); Nephrogenic Fibrosing Dermopathy (6); FINCA Syndrome (1); Subretinal Fibrosis (2)
